Organism: Macaca mulatta
Source: Gene Ontology annotations
Aspect: molecular function
Evidence codes: IBA biological aspect of ancestor; IEA electronic annotation

Genes annotated directly (5):
- GRIK4: enables, IBA
- GRIK1: enables, IBA
- GRIK5: enables, IBA; IEA
- GRIK2: enables, IBA; IEA
- GRIK3: enables, IBA; IEA

GO term: kainate selective glutamate receptor activity
An ionotropic glutamate receptor activity that exhibits fast gating by glutamate, acts by opening a cation channel permeable to sodium and potassium, and for which kainate is an agonist.
Identifier: GO:0015277
Parent terms: is a glutamate-gated receptor activity; is a potassium channel activity; is a ligand-gated sodium channel activity
